Organism: Homo sapiens
Source: DSigDB
Evidence: PubChem bioassay activity

Targets (1):
- EHMT2 (euchromatic histone lysine methyltransferase 2): Potency 29.9349 uM

Compound: y-27632
